Polyhydramnios
Homo sapiens, Harmonizome dataset DisGeNET Gene-Phenotype Associations

A placenta disease that is characterized by an excess of amniotic fluid in the amniotic sac. (Human Disease Ontology, DOID_8488)

Link: https://www.disgenet.org/browser/0/1/0/C0020224
Set type: phenotype
Association: gene-phenotype associations curated from genetic association studies
Measurement: genetic association by data aggregation from genome-wide association and other genetic association studies

Genes (208):
AARS2, ABCC8, ACTA1, ACTG2, ADAMTS3, ADGRG6, AGRN, ALG12, ALG8, ALPL, AMER1, AQP2, ARVCF, ASCC1, ASCL1, ASXL1, AVPR2, B3GLCT, BBS9, BICD2, BIN1, BRAF, BSND, BUB1, BUB1B,
BUB3, CD96, CDK13, CEP120, CEP57, CFL2, CHAT, CHD7, CHRNA1, CHRND, CHRNG, CLCN7, CLCNKA, CLCNKB, CNTN1, CNTNAP1, COL13A1, COL2A1, COMT, CRB2, CREBBP, DHCR7, DIS3L2, DMPK, DNM2,
DOK7, DPM2, DYNC2I1, DYNC2LI1, EBP, EFTUD2, EP300, ERBB3, ERF, ESCO2, FANCB, FGFR3, FIG4, FLNB, FLVCR2, FOXE1, FOXF1, FUT8, GATAD2B, GBA1, GBE1, GLDN, GLE1, GP1BB, GPC3,
GPC4, HACD1, HBA1, HBA2, HIC1, HIRA, HOXD13, HRAS, HSD17B4, HSPG2, HYLS1, IBA57, IGF2, INPPL1, IRF6, ITGA6, ITGA7, ITGB4, JMJD1C, KAT6B, KBTBD13, KCNJ1, KCNJ6, KCNQ1, KIAA0586,
KIDINS220, KIF7, KLHL40, KLHL41, KLHL7, KRAS, LBR, LMNA, LMOD1, LMOD3, LONP1, LZTR1, MAFB, MAGED2, MAGEL2, MAMLD1, MAP3K20, MSX1, MTM1, MTMR14, MUSK, MYCN, MYF6, MYH11, MYH3,
MYL2, MYLK, MYO9A, MYOD1, MYPN, NALCN, NEB, NECTIN1, NOTCH2, NPHP3, NRAS, NUP88, OTX2, PAFAH1B1, PALB2, PHGDH, PHOX2B, PIEZO1, PIGN, PIGY, PLEC, PLVAP, PMM2, PRMT7, PRRX1,
PSAT1, PTH1R, RAF1, RAPSN, RET, RIT1, RPL11, RREB1, RSPO2, RYR1, SEC24C, SELENON, SEMA3E, SHOC2, SIN3A, SKIC3, SLC12A1, SLC18A3, SLC25A1, SLC25A26, SLC26A2, SLC26A3, SLC35D1, SLC5A7, SLC9A3,
SMG9, SNAP25, SNRPB, SOS1, SOX17, SOX9, SPINT2, STRADA, SYT2, TAPT1, TBC1D24, TBCD, TBX1, TMCO1, TMEM151B, TP63, TPM2, TPM3, TRAIP, TRIP11, TRIP13, TRPV6, TSEN54, TTC7A, UFD1,
VAC14, VAMP1, WDR35, WDR81, WNT3, YWHAE, ZBTB42, ZMPSTE24
